Organism: Candidozyma auris
Source: Gene Ontology annotations
Aspect: molecular function
Evidence codes: IEA electronic annotation

Genes annotated directly: enables, IEA (8):
CJI97_002648, CJI97_001433, CJI97_002250, B9J08_002059, CJI97_002991, B9J08_002594, B9J08_002917, B9J08_001173

GO term: NAD+ binding
Binding to the oxidized form, NAD, of nicotinamide adenine dinucleotide, a coenzyme involved in many redox and biosynthetic reactions.
Identifier: GO:0070403
Synonyms: NAD (oxidized) binding; oxidized NAD binding; oxidized nicotinamide adenine dinucleotide binding
Parent terms: is a anion binding; is a NAD binding
